Curated Gene Ontology annotations of one organism
Evidence codes: IDA direct assay

RNA-directed RNA polymerase activity (molecular function, GO:0003968)
- 2 (RNA-directed RNA polymerase): enables, IDA PMID:11602748

Organism: Pseudomonas phage phi13
